Organism: Homo sapiens
Source: miEAA, Published Diseases mature

microRNAs (132):
- hsa-let-7d-3p
- hsa-let-7e-3p
- hsa-let-7f-5p
- hsa-miR-1-3p
- hsa-miR-1180-3p
- hsa-miR-1207-5p
- hsa-miR-122-3p
- hsa-miR-1225-5p
- hsa-miR-1227-3p
- hsa-miR-1228-5p
- hsa-miR-1231
- hsa-miR-1246
- hsa-miR-125a-3p
- hsa-miR-125a-5p
- hsa-miR-1260a
- hsa-miR-1261
- hsa-miR-1269a
- hsa-miR-1275
- hsa-miR-1279
- hsa-miR-1281
- hsa-miR-1284
- hsa-miR-129-1-3p
- hsa-miR-1290
- hsa-miR-1303
- hsa-miR-1306-3p
- hsa-miR-130b-5p
- hsa-miR-132-5p
- hsa-miR-1321
- hsa-miR-135a-3p
- hsa-miR-135a-5p
- hsa-miR-138-5p
- hsa-miR-142-5p
- hsa-miR-145-5p
- hsa-miR-146a-5p
- hsa-miR-1538
- hsa-miR-1539
- hsa-miR-16-2-3p
- hsa-miR-181a-2-3p
- hsa-miR-181d-5p
- hsa-miR-185-5p
- hsa-miR-186-5p
- hsa-miR-18b-3p
- hsa-miR-1908-5p
- hsa-miR-1911-5p
- hsa-miR-192-5p
- hsa-miR-193b-5p
- hsa-miR-194-3p
- hsa-miR-196b-5p
- hsa-miR-197-3p
- hsa-miR-19b-3p
- hsa-miR-203a-3p
- hsa-miR-206
- hsa-miR-219a-2-3p
- hsa-miR-223-3p
- hsa-miR-224-5p
- hsa-miR-23a-3p
- hsa-miR-25-5p
- hsa-miR-26a-1-3p
- hsa-miR-26b-3p
- hsa-miR-296-3p
- hsa-miR-297
- hsa-miR-29a-3p
- hsa-miR-29c-3p
- hsa-miR-300
- hsa-miR-302a-3p
- hsa-miR-302c-5p
- hsa-miR-302f
- hsa-miR-30a-5p
- hsa-miR-30c-1-3p
- hsa-miR-30e-5p
- hsa-miR-325
- hsa-miR-328-3p
- hsa-miR-330-5p
- hsa-miR-331-5p
- hsa-miR-340-5p
- hsa-miR-342-5p
- hsa-miR-346
- hsa-miR-34b-5p
- hsa-miR-365a-3p
- hsa-miR-369-3p
- hsa-miR-373-3p
- hsa-miR-379-3p
- hsa-miR-409-3p
- hsa-miR-422a
- hsa-miR-423-5p
- hsa-miR-425-3p
- hsa-miR-483-3p
- hsa-miR-484
- hsa-miR-491-5p
- hsa-miR-499a-5p
- hsa-miR-505-3p
- hsa-miR-507
- hsa-miR-508-3p
- hsa-miR-517c-3p
- hsa-miR-518c-5p
- hsa-miR-518f-3p
- hsa-miR-519c-5p
- hsa-miR-532-3p
- hsa-miR-539-5p
- hsa-miR-548i
- hsa-miR-548j-5p
- hsa-miR-548m
- hsa-miR-551b-5p
- hsa-miR-552-3p
- hsa-miR-574-3p
- hsa-miR-576-3p
- hsa-miR-580-3p
- hsa-miR-582-3p
- hsa-miR-587
- hsa-miR-589-3p
- hsa-miR-589-5p
- hsa-miR-616-3p
- hsa-miR-624-3p
- hsa-miR-625-3p
- hsa-miR-625-5p
- hsa-miR-629-3p
- hsa-miR-629-5p
- hsa-miR-653-5p
- hsa-miR-658
- hsa-miR-664a-3p
- hsa-miR-665
- hsa-miR-675-5p
- hsa-miR-708-5p
- hsa-miR-744-3p
- hsa-miR-877-5p
- hsa-miR-885-3p
- hsa-miR-889-3p
- hsa-miR-892a
- hsa-miR-92b-5p
- hsa-miR-93-3p
- hsa-miR-936
- hsa-miR-939-5p

microRNA set: renal cancer upregulated
